microRNA set: Patz1
Species: Mus musculus
Database: miEAA, miRTarBase mature

microRNAs (3):
- mmu-miR-26a-5p
- mmu-miR-181a-5p
- mmu-miR-7b-5p
